Organism: Caenorhabditis elegans
Source: GTRD 18.06
Method: at least one ChIP-seq meta-cluster of the factor in the promoter, -1000 to +100 bp from the transcription start site

Bound genes (843):
21ur-10291, 21ur-10433, 21ur-10547, 21ur-10585, 21ur-10817, 21ur-10890, 21ur-10927, 21ur-11069, 21ur-11151, 21ur-11353, 21ur-11631, 21ur-12119, 21ur-12279, 21ur-1261, 21ur-12807, 21ur-12859, 21ur-13616, 21ur-13751, 21ur-13952, 21ur-14027, 21ur-14312, 21ur-14492, 21ur-14659, 21ur-14981, 21ur-15210,
21ur-15384, 21ur-1645, 21ur-1867, 21ur-2277, 21ur-2361, 21ur-3824, 21ur-3995, 21ur-409, 21ur-4145, 21ur-4225, 21ur-5, 21ur-5629, 21ur-8796, 21ur-8849, 21ur-8870, 21ur-8889, 21ur-9015, 21ur-9190, 21ur-944, abcf-2, acbp-6, aco-2, acs-19, adss-1, agt-2,
AH9.7, ahcy-1, ain-1, alg-5, alh-1, alkb-7, ani-1, anr-43, ant-1.1, apb-1, arl-3, arrd-19, asb-2, ash-2, atad-3, atm-1, atp-1, attf-2, atx-2, B0244.t2, B0250.15, B0250.19, B0393.10, B0393.12, B0432.10,
B0546.4, bag-1, bath-42, bca-1, bet-2, bop-1, brc-1, C01C4.5, C02D4.10, C02D4.t1, C02F12.t1, C04A11.t1, C04G6.12, C05B10.19, C06A1.9, C06A5.3, C06A8.16, C08D8.3, C08D8.6, C08F8.13, C08F8.9, C10F3.15, C14A11.9, C14F11.14, C15C6.3,
C16A3.11, C17C3.22, C17C3.23, C17H12.2, C18A11.13, C18B12.4, C18B12.9, C18D11.3, C24G6.10, C24G6.12, C24H12.4, C27H5.9, C28G1.2, C28G1.9, C28G1.t1, C30C11.14, C30E1.9, C32D5.8, C33A11.2, C33G3.12, C33G3.t2, C34B4.2, C34B7.1, C34C12.2, C34C12.8,
C37A2.8, C41C4.11, C41C4.17, C41C4.9, C46C2.8, C47E8.4, C51F7.3, C51F7.4, C52E4.14, C52E4.8, C53B7.8, C53C7.t1, C53C7.t2, C54E4.10, C56C10.15, calf-1, cap-2, cbp-1, cct-1, cct-8, ccz-1, cdc-14, cdc-48.1, cdk-7, cebp-1,
ced-5, ceh-38, cel-1, cept-2, cert-1, cgp-1, chmp-7, chst-1, clec-126, clpp-1, cls-2, clsp-1, clu-1, cmtr-1, cnk-1, col-117, col-145, col-3, coq-3, cox-5A, cox-5B, cox-6A, cox-6B, cox-6C, cpt-2,
ctf-4, cup-14, cutl-23, cyc-1, cyc-2.1, cyn-1, cyn-10, D1005.10, D1005.4, D1007.20, D1007.22, D1014.4, D2021.5, D2021.6, D2096.14, D2096.7, dad-1, ddp-1, dhs-25, din-1, DL2.1, DL2.2, dld-1, dlk-1, dnj-13,
dnj-14, dnj-19, dnj-28, dnj-9, dnsn-1, dpm-3, dpy-23, dpy-28, drap-1, drr-2, E02D9.1, ears-2, ecps-1, eef-1A.1, eef-1A.2, eef-1B.1, eef-1G, eef-2, eel-1, eelo-2, efl-1, egg-5, egl-30, ego-1, eif-3.B,
eif-3.C, eif-3.J, ekl-4, elof-1, emb-1, emre-1, enee-1, epc-1, epg-7, eri-5, F01D4.5, F01G4.6, F02C12.3, F07A11.15, F07H5.5, F08G2.13, F08G2.5, F09E5.22, F09E5.3, F09G2.14, F09G2.2, F10E9.4, F10E9.5, F10E9.7, F12F6.13,
F12F6.14, F13H8.2, F14E5.8, F15G9.8, F15G9.t1, F15G9.t2, F16A11.13, F16A11.7, F17C11.15, F17C11.4, F17E5.2, F19H8.7, F20D1.3, F21C10.10, F22B7.15, F22B7.t3, F25D1.11, F25H2.15, F26E4.14, F26E4.16, F26F12.2, F26F2.7, F26F4.14, F26H11.4, F28D1.13,
F29B9.11, F29C4.9, F30H5.4, F31F7.5, F31F7.6, F32A11.1, F32D8.13, F32E10.10, F33C8.7, F33C8.9, F35F10.1, F36A2.7, F36A2.9, F37F2.2, F37F2.4, F38E11.10, F38E11.9, F39B2.14, F40F9.14, F40F9.15, F42A10.9, F42A6.6, F44E5.4, F44E5.5, F46B6.15,
F46B6.6, F47F6.13, F47F6.15, F48A11.4, F52B5.9, F52C9.10, F52C9.t1, F52D10.12, F52D10.7, F53C3.6, F54C9.12, F54C9.14, F54D5.22, F54D5.7, F54D5.9, F54D8.7, F54E7.10, F54E7.11, F54H12.9, F55A11.1, F55A11.10, F55A11.11, F55A11.13, F55H12.7, F56C11.3,
F56C9.10, F56F3.10, F56F3.11, F57A10.2, F57B10.17, F59C12.10, F59C12.11, F59C12.9, F59C12.t3, F59C6.15, F59C6.18, F59C6.19, farl-11, fbxa-90, fbxb-58, fbxb-72, fbxb-85, fbxl-2, fdx-2, fib-1, fil-2, frg-1, ftt-2, fust-1, gcn-1,
glit-1, gln-3, gmps-1, gpap-1, grld-1, gst-27, H41C03.3, haf-3, hal-3, hat-1, henn-1, hex-3, his-31, his-32, his-37, his-61, his-62, his-67, his-68, hlh-11, hpo-29, hpr-17, hrpu-1, hrpu-2, hsp-110,
hsp-3, hsp-60, hsp-90, hsr-9, hst-2, htz-1, hyl-1, icd-1, ifet-1, iff-2, ify-1, ikke-1, ile-2, imb-3, ing-3, ins-39, ints-4, inx-13, ipla-6, jhdm-1, jmjd-1.2, jtr-1, K01A12.9, K01A12.t2, K01A12.t4,
K01A12.t5, K01G5.10, K02A4.4, K02A4.9, K02A4.t1, K02A6.3, K02C4.2, K02C4.8, K02F2.11, K02F3.13, K04G7.1, K06A4.13, K06A4.t1, K07D4.2, K08B12.6, K08F11.6, K08F11.7, K10D2.5, K10D3.8, K10G6.9, K11D2.4, K11H12.12, K11H12.13, K11H12.8, K12H4.5,
kbp-4, kin-14, knl-3, larp-1, lgg-2, lias-1, lin-28, lin-53, lin-54, lin-56, lin-66, lin-7, lin-9, linc-78, linc-84, LLC1.120, lsm-6, M01E5.3, M01H9.3, M01H9.6, M02F4.t1, M02F4.t2, M03C11.3, M03F4.6, M106.6,
maa-1, malt-1, mans-3, mask-1, mcrs-1, mdt-19, mdt-22, mdt-6, meic-1, mekk-3, mes-2, metl-1, mex-1, mif-4, mig-5, mir-353, mir-354, mir-53, mir-5549, misc-1, miz-1, mog-4, mrck-1, mrpl-12, mrpl-23,
mrpl-28, mrpl-55, mrps-21, mrps-7, mtcu-2, mut-15, nap-1, nas-4, ndab-2, ndk-1, ndua-8, ndub-8, nduc-2, nduf-11, ndus-8, ndx-6, nep-26, nfx-1, ngat-1, nhl-2, nhr-119, nhr-192, nhr-47, nhr-48, nhr-49,
nhr-68, nipi-3, nosr-1, npp-14, npp-18, npp-3, npp-8, npr-23, nra-2, nrde-2, nspc-17, ntl-11, ntl-2.1, nxt-1, otub-2, par-2, pcn-1, pde-12, pdhk-2, pdi-3, pfd-1, phm-2, pie-1, pinn-1, pir-2,
pkc-3, pkhm-2, plp-2, plrg-1, pmp-2, pms-2, polh-1, ppm-1.A, ppm-2, pqbp-1.2, pqn-27, pqn-51, pqn-59, pqn-70, praf-3, prel-3, pri-2, prp-19, prp-40, prp-8, puf-9, pugs-2, R01H5.2, R01H5.t1, R03E9.7,
R04D3.t2, R04D3.t3, R06C1.4, R107.5, R10E11.10, R12E2.18, R151.11, R151.12, rab-18, rab-7, rbc-2, rbd-1, rbg-1, rbg-3, rbm-39, rbm-7, rfc-4, rheb-1, rme-4, rpa-2, rpac-19, rpb-11, rpl-10a, rpl-11.2, rpl-12,
rpl-14, rpl-15, rpl-18A, rpl-22, rpl-23, rpl-23A.2, rpl-24, rpl-29, rpl-3, rpl-31, rpl-35, rpl-35A, rpl-36, rpl-37A, rpl-38, rpl-41.2, rpl-6, rpl-7A, rpl-8, rpn-3, rpr-1, rps-10, rps-12, rps-13, rps-14,
rps-15, rps-15A, rps-19, rps-20, rps-23, rps-24, rps-26, rps-28, rps-3A, rpsa-1, rsl-24D1, rsp-1, rsp-2, rsp-6, rsr-1, ruvb-2, sac-2, sar-1, scc-2, sco-1, scpr-1, sdha-1, sec-15, sec-24.1, sec-3,
sec-61.B, sec-61.G, serp-1.1, set-16, set-21, set-26, set-4, simr-1, sir-2.2, ska-3, sls-2.1, sls-2.2, sls-2.4, sls-2.8, sms-2, smu-1, snr-4, sop-3, spc-1, spk-1, sqd-1, srh-269, sri-5, srpr-1.1, sti-1,
supr-1, swp-1, swsn-3, syf-2, sym-4, syx-5, T02E1.9, T03E6.t1, T03F7.14, T03F7.8, T04A8.17, T04C12.21, T07E3.4, T08B2.13, T08B2.t1, T10B5.3, T10B9.11, T10B9.12, T13C5.6, T18D3.t1, T19B4.8, T19C3.11, T19C4.24, T23F11.10, T23F6.3,
T24B8.12, T24B8.7, T26G10.1, T27A3.12, T27A3.9, T27A8.8, T27E9.2, T28B8.1, T28F4.1, taf-12, taf-4, tag-340, tag-65, tasp-1, tba-2, tbc-14, tbg-1, tent-5, thoc-7, tim-1, timm-23, tmem-107, tomm-20, top-2, tos-1,
trap-1, trap-2, trap-3, tre-1, trm-61A, tsr-2, ttc-4, ttc-7, tub-2, uba-1, ubc-25, ubc-3, ubc-7, ubq-2, ubql-1, ucr-2.2, ufbp-1, uggt-1, uncp-18, usp-39, vamp-7, VF15C11L.1, VF15C11L.2, vha-12, vha-8,
vha-9, vig-1, vps-32.1, vps-4, vps-60, W01C9.6, W01D2.3, W01D2.8, W01D2.9, W01G7.4, W01G7.6, W02D9.2, W03C9.5, W03F8.4, W04C9.4, W04D2.14, W04D2.7, W05B2.8, W06B11.7, W06H8.5, W08E12.7, W08G11.6, W09G10.t2, W09G10.t3, wapl-1,
WBGene00016041, wee-1.3, wip-1, wshc-2, wve-1, wwp-1, Y105C5A.1268, Y105C5A.1272, Y111B2A.12, Y111B2A.33, Y111B2A.34, Y17G9B.5, Y22D7AL.10, Y22D7AL.4, Y24D9A.10, Y24D9A.9, Y25C1A.8, Y37B11A.5, Y37E3.20, Y37E3.29, Y38F2AR.14, Y38F2AR.16, Y39A1A.21, Y39A1A.22, Y39A1A.28,
Y39B6A.43, Y39E4B.6, Y39G10AR.24, Y39G10AR.26, Y41D4B.35, Y41D4B.4, Y41E3.459, Y43F8B.2, Y43F8C.22, Y48B6A.21, Y53F4B.47, Y53F4B.48, Y53G8AM.8, Y54G11A.17, Y54G11A.2, Y54G2A.45, Y54G2A.70, Y54G2A.t3, Y55F3AR.2, Y57E12AL.1, Y57E12AL.6, Y57G11C.14, Y57G11C.3, Y62F5A.12, Y65B4BR.10,
Y69A2AR.41, Y69A2AR.t2, Y71F9AL.19, Y71F9AL.8, Y71F9AL.9, Y71F9AM.7, Y71G12B.13, Y71G12B.37, Y71G12B.44, Y71H2AM.20, Y73B6BL.29, Y74C9A.6, Y75B12B.11, Y75B12B.12, Y75B8A.23, Y75B8A.49, Y77E11A.7, Y82E9BR.27, Y82E9BR.3, Y82E9BR.30, Y94H6A.3, Y94H6A.5, ZC506.1, zfp-3, zip-2,
ZK1290.22, ZK1290.5, ZK1321.4, ZK154.6, ZK154.8, ZK154.t3, ZK154.t4, ZK20.8, ZK20.9, ZK484.10, ZK484.11, ZK484.6, ZK484.9, ZK970.10, ZK970.11, ZK994.7, ZK994.t2, ztf-7

Factor: hrpc-1 (RRM domain-containing protein)
